Organism: Mus musculus
Source: TargetScan Mouse
Method: predicted from conserved seed matches in 3' UTRs; 8mer sites are usually the strongest, then 7mer-m8 and 7mer-A1

Predicted targets whose best site is 7mer-1a (3):
- Cux1 (cut-like homeobox 1)
- Fezf2 (Fez family zinc finger 2)
- Ypel5 (yippee like 5)

Predicted targets whose best site is 7mer-m8 (11):
Chrm1 Cisd1 Itga6 Klhl14 Rabep1 Rims4 Septin7 Spacdr Spock2 Wnt7a Zc3h4

Predicted targets whose best site is 8mer (11):
- Cuedc1 (CUE domain containing 1)
- Dlk1 (delta like non-canonical Notch ligand 1)
- Slc12a4 (solute carrier family 12, member 4)
- Pkd1 (polycystin 1, transient receptor potential channel interacting)
- Kif3b (kinesin family member 3B)
- Mtss2 (MTSS I-BAR domain containing 2)
- Kmt5a (lysine methyltransferase 5A)
- Chst15 (carbohydrate sulfotransferase 15)
- Sbk3 (SH3 domain binding kinase family, member 3)
- Fjx1 (four jointed box 1)
- Fhl3 (four and a half LIM domains 3)

microRNA family: miR-127-3p
